Organism: Homo sapiens
Source: MSigDB 2026.2.Hs, Human Phenotype Ontology

Members (209):
ARSB, PIK3R1, MAU2, STK4, UNG, PLVAP, IRF2BP2, SCNN1B, TNFRSF9, SOX9, KRT5, SLC4A10, DNAH5, SMARCA4, CREBBP, DPF2, ITPR3, MGAT2, LTBP3, NFIX, DNAAF2, NFKB2, DNAAF1, COL5A1, ZNF341,
GLI3, GAS2L2, DYM, LEPR, STAT3, MDFIC, ICOSLG, ZBTB7A, DNAAF4, PRPS1, IL17RA, POLD3, IGHM, HLA-B, IL27RA, SETBP1, IKBKG, IFIH1, IGKC, UQCRH, ADA2, ICOS, ODAD2, HLA-DRB1, DNAAF6,
ADA, IL6ST, SCNN1G, UNC119, MST1R, RSPRY1, IRF4, KDM5C, GNS, RSPH1, CFI, MYSM1, FBN1, SH3KBP1, SH2D1A, SEC61A1, SMARCB1, SPAG1, FLT3LG, COG4, PTCRA, NAGLU, MDM4, CTLA4, WAS,
CIITA, LCK, IL6R, RNH1, AICDA, MCIDAS, PIK3CD, POLE, DOCK8, TP53, IL21R, PRKCD, FCGR3A, GJA1, CXCR4, SOX11, MAGT1, FOXJ1, SCNN1A, TBK1, CARMIL2, ACP5, DNAAF5, XIAP, ADNP,
SLC29A3, STXBP2, ARID2, RAG1, ZAP70, PNP, SGSH, BRWD1, CR2, LRBA, USP9X, RAC2, STX3, ARID1A, SPI1, TNFRSF13B, SMARCC2, ALG12, CORO1A, OFD1, TNFRSF13C, FLNA, P4HA2, PHIP, ASAH1,
EP300, ARID1B, RNF168, TP63, NEK10, RSPH4A, HCK, NME8, ALMS1, CD19, TRAF3, SASH3, ZMYND10, PSMB8, SHH, RAG2, RBMX, COL5A2, SPINK5, STAT1, GALNS, USB1, MED16, ACBD6, SMARCD1,
FOXN1, RFXANK, CFAP74, GUSB, LEP, DRC2, GLB1, DNAJB13, PDE11A, TBX1, GNPTAB, RELB, MID1, IKZF2, TOP2B, KATNIP, IKBKB, DCLRE1C, SALL4, DNAI2, POLD1, NCF4, STK11, IGHG2, RAI1,
ARHGEF1, NFKBIA, STK36, DNAAF11, NME5, ADAMTSL2, SMARCE1, MBTPS2, BLM, MGP, NFKB1, CFAP298, HYDIN, ODAD1, ZBTB24, PLG, HYOU1, SLC37A4, TBC1D24, HGSNAT, G6PC3, TNFRSF1A, IVNS1ABP, TMCO1, PRKAR1A,
SOX4, CD4, JAK3, BTK, HPS6, COPZ1, PTPN22, IL7R, FOXP1

Gene set: HP_ABNORMAL_NASOPHARYNX_MORPHOLOGY
Abnormal nasopharynx morphology. A structural anomaly of the nasopharynx. []
Exact source: HP:0001739
